Mesenchymal cell, Liver
Homo sapiens, CellMarker 2.0

Cell Ontology: CL:0008019
Papers: [The phenotypic characteristics of human fetal liver progenitors and clonal culture in vitro]. Zhonghua gan zang bing za zhi = Zhonghua ganzangbing zazhi = Chinese journal of 2010 (PMID 21059294) | Mesenchymal progenitor cells in mouse foetal liver regulate differentiation and proliferation of hepatoblasts. Liver international : official journal of the International Association for the 2013 (PMID 24238062) | Multilineage communication regulates human liver bud development from pluripotency. Nature 2017 (PMID 28614297) | Single cell RNA sequencing analysis did not predict hepatocyte infection by SARS-CoV-2. Journal of hepatology 2020 (PMID 32473193) | Transcriptomic profiling across the nonalcoholic fatty liver disease spectrum reveals gene signatures for steatohepatitis and fibrosis. Science translational medicine 2020 (PMID 33268509)
Tissue: Liver
Condition: normal

Marker genes (60):
- ACTA2 (actin alpha 2, smooth muscle): experiment (PMID 32473193, 33268509)
- AKAP12 (A-kinase anchoring protein 12): single-cell sequencing (PMID 28614297)
- ALCAM (activated leukocyte cell adhesion molecule): reported as CD166; experiment (PMID 21059294)
- CCDC86 (coiled-coil domain containing 86): single-cell sequencing (PMID 28614297)
- CCL2 (C-C motif chemokine ligand 2): single-cell sequencing (PMID 28614297)
- CDC42EP2 (CDC42 effector protein 2): single-cell sequencing (PMID 28614297)
- COL1A1 (collagen type I alpha 1 chain): experiment (PMID 32473193, 33268509)
- COL1A2 (collagen type I alpha 2 chain): experiment (PMID 33268509)
- COTL1 (coactosin like F-actin binding protein 1): single-cell sequencing (PMID 28614297)
- CTSC (cathepsin C): single-cell sequencing (PMID 28614297)
- DACT1 (dishevelled binding antagonist of beta catenin 1): single-cell sequencing (PMID 28614297)
- DKK3 (dickkopf Wnt signaling pathway inhibitor 3): single-cell sequencing (PMID 28614297)
- DLK1 (delta like non-canonical Notch ligand 1): experiment (PMID 24238062); single-cell sequencing (PMID 28614297)
- EDNRA (endothelin receptor type A): single-cell sequencing (PMID 28614297)
- ENG (endoglin): experiment (PMID 21059294)
- FJX1 (four-jointed box kinase 1): single-cell sequencing (PMID 28614297)
- FOSL1 (FOS like 1, AP-1 transcription factor subunit): single-cell sequencing (PMID 28614297)
- FSTL3 (follistatin like 3): single-cell sequencing (PMID 28614297)
- FXYD6 (FXYD domain containing ion transport regulator 6): single-cell sequencing (PMID 28614297)
- GADD45B (growth arrest and DNA damage inducible beta): single-cell sequencing (PMID 28614297)
- GPM6B (glycoprotein M6B): single-cell sequencing (PMID 28614297)
- GPX7 (glutathione peroxidase 7): single-cell sequencing (PMID 28614297)
- GUCY1B1 (guanylate cyclase 1 soluble subunit beta 1): reported as GUCY1B3; single-cell sequencing (PMID 28614297)
- HES4 (hes family bHLH transcription factor 4): single-cell sequencing (PMID 28614297)
- HOXB2 (homeobox B2): single-cell sequencing (PMID 28614297)
- HSPB6 (heat shock protein family B (small) member 6): single-cell sequencing (PMID 28614297)
- ID3 (inhibitor of DNA binding 3): single-cell sequencing (PMID 28614297)
- IGFBP2 (insulin like growth factor binding protein 2): single-cell sequencing (PMID 28614297)
- IGFBP7 (insulin like growth factor binding protein 7): single-cell sequencing (PMID 28614297)
- ITGA1 (integrin subunit alpha 1): single-cell sequencing (PMID 28614297)
- LRRC17 (leucine rich repeat containing 17): single-cell sequencing (PMID 28614297)
- MDK (midkine): single-cell sequencing (PMID 28614297)
- MPZL1 (myelin protein zero like 1): single-cell sequencing (PMID 28614297)
- NDN (necdin, MAGE family member): single-cell sequencing (PMID 28614297)
- NXT1 (nuclear transport factor 2 like export factor 1): single-cell sequencing (PMID 28614297)
- PDGFR-alpha: experiment (PMID 24238062)
- PDGFRA (platelet derived growth factor receptor alpha): experiment (PMID 33268509)
- PDGFRB (platelet derived growth factor receptor beta): experiment (PMID 33268509)
- PDLIM7 (PDZ and LIM domain 7): single-cell sequencing (PMID 28614297)
- PLTP (phospholipid transfer protein): single-cell sequencing (PMID 28614297)
- PRMT1 (protein arginine methyltransferase 1): single-cell sequencing (PMID 28614297)
- PTGES2 (prostaglandin E synthase 2): single-cell sequencing (PMID 28614297)
- PTPRC (protein tyrosine phosphatase receptor type C): reported as CD45; experiment (PMID 24238062)
- RAB35 (RAB35, member RAS oncogene family): single-cell sequencing (PMID 28614297)
- RHBDD2 (rhomboid domain containing 2): single-cell sequencing (PMID 28614297)
- ROR1 (ROR family WNT receptor 1): single-cell sequencing (PMID 28614297)
- RRP9 (ribosomal RNA processing 9, U3 small nucleolar RNA binding protein): single-cell sequencing (PMID 28614297)
- SF3A2 (splicing factor 3a subunit 2): single-cell sequencing (PMID 28614297)
- SORBS3 (sorbin and SH3 domain containing 3): single-cell sequencing (PMID 28614297)
- SVIL (supervillin): single-cell sequencing (PMID 28614297)
- TCIM (transcriptional and immune response regulator): reported as C8orf4; single-cell sequencing (PMID 28614297)
- TER119: experiment (PMID 24238062)
- TFRC (transferrin receptor): reported as CD71; experiment (PMID 24238062)
- TIMP1 (TIMP metallopeptidase inhibitor 1): experiment (PMID 32473193)
- TMEM98 (transmembrane protein 98): single-cell sequencing (PMID 28614297)
- TOR3A (torsin family 3 member A): single-cell sequencing (PMID 28614297)
- USP46 (ubiquitin specific peptidase 46): single-cell sequencing (PMID 28614297)
- WDR1 (WD repeat domain 1): single-cell sequencing (PMID 28614297)
- YRDC (yrdC N6-threonylcarbamoyltransferase domain containing): single-cell sequencing (PMID 28614297)
- ZBTB1 (zinc finger and BTB domain containing 1): single-cell sequencing (PMID 28614297)
